Disease: Pyoderma Gangrenosum
Species: Homo sapiens
Database: Comparative Toxicogenomics Database
Identifier: MESH:D017511

Marker or mechanism genes (4):
- MEFV (MEFV innate immunity regulator, pyrin): PMID 27106250
- PSTPIP1 (proline-serine-threonine phosphatase interacting protein 1): PMID 27106250
- NOD2 (nucleotide binding oligomerization domain containing 2): PMID 27106250
- NLRP3 (NLR family pyrin domain containing 3): PMID 27106250
